# regulation of nuclear-transcribed mRNA catabolic process, nonsense-mediated decay

Organism: Danio rerio
Source: ZFIN single-gene phenotypes, by affected structure or process
Aspect: biological process

Any process that modulates the frequency, rate or extent of nuclear-transcribed mRNA catabolic process, nonsense-mediated decay.

Genes whose perturbation gives this phenotype (2):
- grin2ba (glutamate ionotropic receptor NMDA type subunit 2B a): (increased process quality) grin2ba<sbu310/sbu310> ZDB-PUB-220924-1
- grin2bb (glutamate ionotropic receptor NMDA type subunit 2B b): (increased process quality) grin2bb<sbu311/sbu311> ZDB-PUB-220924-1

Further genes annotated to more specific terms (1):
upf1

Identifier: GO:2000622
Synonyms: regulation of mRNA breakdown, nonsense-mediated decay; regulation of mRNA catabolic process, nonsense-mediated; regulation of mRNA catabolism, nonsense-mediated; regulation of mRNA degradation, nonsense-mediated decay; regulation of nonsense-mediated mRNA decay; regulation of nuclear mRNA catabolic process, nonsense-mediated decay
Parent terms: is a regulation of mRNA catabolic process
Regulates: regulates nuclear-transcribed mRNA catabolic process, nonsense-mediated decay
Child terms with annotated genes: positive regulation of nuclear-transcribed mRNA catabolic process, nonsense-mediated decay (1)
